Transcription factor: ZNF282 (zinc finger protein 282)
Species: Homo sapiens
Database: ChEA3 tissue library, innate immunity
Content: genes co-expressed with the factor in samples of this tissue

Co-expressed genes (300):
TRIM11, TRMT61A, INPP5E, HCG27, WDR45, AGAP4, LRRC71, SHBG, CLP1, DEDD, MARCHF3, ZPR1P1, RPSAP14, ANKRD18B, R3HDM4, CCDC154, FBXL8, GOLGA8VP, ZBTB48, DYRK4, CCM2, CAPN10, OGFR, RP11-350E12.5, NBPF7P,
RELB, ZNF598, CTC-448F2.6, PABIR1, BRAP, CHCHD2P9, LTO1, FRG2KP, RPL12P42, PGAM1P7, DPRX, CH507-210P18.3, SAR1AP3, KRTAP9-1, MAS1LP1, RBMY2CP, RBMY2DP, RBMY2AP, AC006366.3, RP11-1079K10.1, SIGLECL1, ELOBP4, RP11-440D17.6, RP6-22P16.1, GRXCR1,
AC016561.1, COPS5P1, OR2K2, RP11-536C10.20, MTCO1P17, CTB-25J19.1, RP11-216M21.4, DEFB122, RSL24D1P11, RPL7P56, RBMY2BP, CFL1P6, RP11-54I5.1, RP1-151B14.9, AC105342.1, LDHAL6EP, SPATA31D4, OR7E111P, ISCA1P2, SPATA31D1, HDHD3, KRT35, SLC9B1P4, CTD-2026G22.1, TMPRSS11GP,
SCAF1, ZNF500, CH17-13I23.1, MSTO2P, GRAMD4P7, ATP12A, BFSP2, AP004289.1, PTK6, SMCO1, HSF1, DSG4, SRP72P2, INPP1, HSPB9, SLC5A11, SOWAHA, FREM3, MTATP6P27, RP11-390P2.2, TCP11, RPUSD2, GSTZ1, ALG1L6P, CNTNAP3P5,
PGAM2, FOXD4L4, RNF17, ANKRD18CP, DNAJA1P5, R3HDML, DCDC2B, WASHC2FP, RP11-495P10.10, RP11-1109M24.13, NHP2P1, NOC2LP1, RP11-404K5.2, RPS3AP34, NFKBIB, CILP, SCML2P2, TRIM21, PPIL2, XAB2, RTP1, TLK2P1, RP11-23J9.6, NEMP2, WBP2NL,
RP11-266L9.6, NOC2LP2, TCF3P1, RP11-294C11.2, TPTE, RP11-526D8.7, DNAJC19P5, SDCBPP1, RNF4, RP11-242D8.2, CPTP, KRTAP5-11, CTD-2576F9.1, TMPRSS15, HLX, PYROXD1, RP11-403I13.4, RELA, FPGS, STX5, RP11-766F14.2, CHMP4B, AMY2A, RPS26P28, BCL3,
AP5Z1, CALCB, ZNF787, IL4R, FBXL6, RP11-697E2.7, HPS6, ZNF572, PPP1R26P1, MOB2, ANGPTL3, HCG9P5, MED25, ZBTB45, LETM1P2, HIGD1B, RNF31, ZNF784, NFKB2, DNAJB12, LMF2, NT5M, MMP24OS, FHIP2B, RILP,
SETP11, SPHK1, IL9RP3, ZNF497, FRG1EP, IMMP2L, KLKB1, NFKBIE, SBNO2, L3MBTL2, PIK3IP1, RP1-261D10.1, EGLN2, TEKT4P2, SELENOO, RPL7P15, XXCOS-LUCA11.5, LENG1, CDK9, HNRNPA3P11, DTX2, STAT5A, E4F1, RP11-532L16.1, SEPTIN7P1,
RP11-467J12.2, TYR, ORAI1, GRK7, GTPBP3, URGCP, RP11-694I15.7, SMG9, TICAM1, FKRP, PARP15, RBMY2FP, PRCC, ZNF526, TAS2R30, NAPA, ANKLE2, CC2D1B, RP11-315D16.2, TRIP10, NECTIN2, UBE2S, SLC66A2, ZC3H3, NDUFB5P1,
ZNF341, IKBKG, C6orf47, SPINDOC, FAHD2CP, NSMCE4A, ANAPC2, WASH3P, GMEB2, TSPAN33, AC079807.3, CMTR1, CTU1, UBE2J2, C11orf68, ATG4D, CATSPERT, CHKB, RP3-454G6.2, LY6G6E, GOLGA6L7, GFER, TMEM115, C20orf96, CALML4,
CCDC9, VAV1, CANT1, GAMT, OTUD5, CCDC97, ZGPAT, ZNF513, NCKIPSD, PDE6C, SPATA31D3, EML3, FAM30B, ZNF653, SCN5A, TNIP1, YJU2, QRSL1, ZBTB17, INSL4, TNIP2, TPRA1, BAG1, RAB35, MANBAL,
PIM2, TMEM259, CHST7, EPOP, RP11-212D19.4, MED15, NINJ1, OTOGL, DORIP1, ZNF214, LEMD2, UNC93B1, SCN1B, SPATA2L, HDAC10, CH507-9B2.9, GNRH1, FO538757.1, SSX3, ARFGAP1, ZFYVE28, PTPRQ, HGS, PTGIR, GTF3C5
